# regulation of centrosome duplication

Organism: Bos taurus
Source: Gene Ontology annotations
Aspect: biological process
Evidence codes: IBA biological aspect of ancestor; IEA electronic annotation; ISS sequence or structural similarity

Any process that modulates the frequency, rate or extent of centrosome duplication. Centrosome duplication is the replication of a centrosome, a structure comprised of a pair of centrioles and peri-centriolar material from which a microtubule spindle apparatus is organized.

Genes annotated directly (4):
- CHORDC1 (cysteine and histidine rich domain containing 1): involved in, ISS; IEA
- E1BCL3: involved in, IBA
- NPM1 (nucleophosmin 1): involved in, IBA
- XRCC3 (X-ray repair cross complementing 3): involved in, ISS

Genes annotated directly: involved in, IEA (11):
- CEP120 (centrosomal protein 120)
- CEP131 (centrosomal protein 131)
- CHMP1B (charged multivesicular body protein 1B)
- CHMP3 (charged multivesicular body protein 3)
- CHMP4C (charged multivesicular body protein 4C)
- CHMP5 (charged multivesicular body protein 5)
- GEN1 (GEN1 Holliday junction 5' flap endonuclease)
- NAT10 (N-acetyltransferase 10)
- PKHD1 (PKHD1 ciliary IPT domain containing fibrocystin/polyductin)
- SIRT1 (sirtuin 1)
- VPS4B (vacuolar protein sorting 4 homolog B)

Further genes annotated to more specific terms (19):
- POC1B (POC1 centriolar protein B)
- SASS6 (SAS-6 centriolar assembly protein)
- CEP76 (centrosomal protein 76)
- RBM14 (RNA binding motif protein 14)
- SAXO6 (stabilizer of axonemal microtubules 6)
- PPP1R35 (protein phosphatase 1 regulatory subunit 35)
- CCDC15 (coiled-coil domain containing 15)
- CENATAC (centrosomal AT-AC splicing factor)
- STIL (STIL centriolar assembly protein)
- CEP295 (centrosomal protein 295)
- ROCK2 (Rho associated coiled-coil containing protein kinase 2)
- PLK4 (polo like kinase 4)
- C26H10orf90 (chromosome 26 C10orf90 homolog)
- KAT2A (lysine acetyltransferase 2A)
- KAT2B (lysine acetyltransferase 2B)
- ALMS1 (ALMS1 centrosome and basal body associated protein)
- NUP62 (nucleoporin 62)
- CCNF (cyclin F)
- SPICE1 (spindle and centriole associated protein 1)

Identifier: GO:0010824
Parent terms: is a regulation of centrosome cycle
Regulates: regulates centrosome duplication
Child terms with annotated genes: positive regulation of centrosome duplication (3); negative regulation of centrosome duplication (6); regulation of centriole replication (19)
